GO term: double-stranded DNA 3'-5' DNA exonuclease activity
Species: Rattus norvegicus
Database: Gene Ontology annotations
Description: Catalysis of the sequential cleavage of mononucleotides from a free 3' terminus of a double-stranded DNA molecule.
Identifier: GO:0008311
Synonyms: double-stranded DNA 3'-5' exodeoxyribonuclease activity
Parent terms: is a 3'-5'-DNA exonuclease activity; is a double-stranded DNA exodeoxyribonuclease activity
Aspect: molecular function
Evidence codes: IBA biological aspect of ancestor; IEA electronic annotation; ISO sequence orthology; ISS sequence or structural similarity

Genes annotated directly (9):
- Trex1 (three prime repair exonuclease 1): enables, IEA; ISO
- Apex2l1 (APEX nuclease (apurinic/apyrimidinic endonuclease) 2-like 1): enables, IEA; IBA
- Apex1 (apurinic/apyrimidinic endodeoxyribonuclease 1): enables, IEA; ISS; IBA; ISO
- ENSRNOG00000064887: enables, IEA
- ENSRNOG00000063582: enables, IEA
- Apex2 (apurinic/apyrimidinic endodeoxyribonuclease 2): enables, IEA; IBA; ISO
- Trex2 (three prime repair exonuclease 2): enables, IEA
- Rad9a (RAD9 checkpoint clamp component A): enables, IEA; ISO
- ENSRNOG00000063954: enables, IEA; IBA
